Organism: Homo sapiens
Source: ChEA3 tissue library, prostate
Content: genes co-expressed with the factor in samples of this tissue

Co-expressed genes (300):
ZW10, AGPS, EIF2S1, MTNAP1, EXOC5, NUDCD1, SOCS4, NOL11, ANXA7, NEDD1, STYX, TRIM37, NAA30, TFAM, IPO5, RECQL, WDR36, DDX50, OPA1, ADK, RANBP6, ADO, SRP54, CLP1, PSMC2,
POGLUT2, TRMT5, B3GLCT, PSMC6, PAFAH1B2, AP3M1, ALKBH8, SMG8, LRR1, ATF1, MAPRE1, SLC9A6, CDC27, PANX1, TWF1, CNIH1, DNAJC9, AP5M1, FANCM, PSMD12, SRPK1, DDX21, DHX40, OSGIN2, SLC39A9,
GPAM, AQR, CGRRF1, DPM1, INTS2, MOSPD1, UTP18, FBXO45, ARPP19, NBN, FANCB, CPSF2, ASAH2B, RAN, ARMC1, NPM1, WDHD1, RTRAF, SPDL1, ZNF770, DCUN1D5, KIFBP, CHCHD3, ZFP91, TARS1,
SIRAL1, CSTF2T, CUL2, GPR180, ACTL6A, G2E3, INTS13, XPO4, RAP2A, MRPS16, CBFB, AFG2B, CCNT1, G3BP1, ERCC6L, BTBD1, PAIP1, DLAT, GRPEL2, VDAC2, SGPP1, CISD1, ANKIB1, GART, KDM4D,
CDKN3, KNSTRN, TIPIN, CLCN4, BUB3, PPP2R5E, SMIM13, LACTB2, ABCE1, AAGAB, PPIF, ERH, MRPL39, CCZ1, PSMA3, RAD54B, UTP20, NRBF2, LARS1, BRMS1L, IPO7, ACTR10, CDC23, DNAAF2, TTK,
ZBTB6, INTS7, DDIAS, GFM2, PTDSS1, NUDT5, AFG3L2, ECT2, FAF2, XRCC5, SUPV3L1, PPIL1, LRRC59, TFRC, HAUS6, VMA21, ITGB1, RNF6, TGDS, POT1, CENPQ, CCT8, ATP6V1D, MNAT1, WDR43,
YES1, MIS12, ARHGAP11A, GGH, CCT5, UBE2D1, ZFP1, FZD6, AASDHPPT, ERGIC2, BUB1B, BBS10, MTHFD1, DNA2, MRPS30, NUP205, KPNA2, ZFR, PTER, PLS3, CCT6A, LIG4, BZW1, ZBTB33, EFTUD2,
MFAP1, RIOK2, HCCS, CHML, REEP3, SDHD, SSBP1, ABCF2, POLR2B, HSDL1, XPOT, TMX1, SAXO6, GON7, GPN3, LDHB, FRMD5, CHCHD1, NUFIP1, SET, RARS1, EPRS1, PSMG1, PPA1, NIPA2,
KPNB1, CALM1, CMTR2, CIP2A, TRIAP1, TMEM126B, DENR, DCUN1D4, TEX30, TMEM70, EIF5, GBE1, POLR3A, UTP15, RAB5IF, BAG5, CCDC43, TRUB1, CPSF3, IARS1, PTPN11, ANLN, ZNF146, PARPBP, CCT2,
TNPO3, PRMT3, VPS35, SLC35F2, BCCIP, MED21, NDC1, TMEM167A, SKA2, MRPL13, ECD, COPS3, GTF2E1, SUCLA2, PSMA6, POLR3F, FAM149B1, AURKA, KANSL2, TTC1, FKBP3, TSN, PALB2, DNAJA2, NUDT21,
PRIM1, COMMD2, POLR3B, PRELID3B, KARS1, NUP155, PSMD2, NUDT12, GTPBP4, NOC3L, CTDSPL2, NCAPG2, FTSJ3, CARNMT1, VCF1, DSCC1, ASB7, RP11-73M18.2, GDI2, SCFD1, UBE4A, RPAP3, POLE3, MRPL58, CSTF1,
DLD, HBS1L, CKAP5, ZNF286A, WDR75, MTMR6, CUL4A, HNRNPF, PON2, WDR89, MTIF2, TIMM9, CUL1, GHITM, GNPNAT1, ILF2, AP4E1, CSE1L, RACGAP1, ALKBH1, CEP55, YWHAZ, BTBD10, FBXW11, PSMG2

Transcription factor: MSANTD4 (Myb/SANT DNA binding domain containing 4 with coiled-coils)
